Organism: Drosophila melanogaster
Source: Alliance of Genome Resources disease annotations
Evidence codes: IEA electronic annotation

Associated genes (1):
- CG13531 (uncharacterized protein): implicated via orthology, IEA based on SPG11 (Hsa)

Disease: Charcot-Marie-Tooth disease axonal type 2X
A Charcot-Marie-Tooth disease type 2 that has material basis in homozygous or compound heterozygous mutation in the SPG11 gene on chromosome 15q21.
Identifier: DOID:0110176
Synonyms: Charcot-Marie-Tooth disease, autosomal recessive, type 2X; Charcot-Marie-Tooth disease, axonal, autosomal recessive, type 2X; CHARCOT-MARIE-TOOTH NEUROPATHY, TYPE 2X; CMT2X
Parent terms: is a Charcot-Marie-Tooth disease type 2; is a autosomal recessive disease
